Organism: Danio rerio
Source: Alliance of Genome Resources disease annotations
Evidence codes: IEA electronic annotation

Associated genes (2):
- icam3 (intercellular adhesion molecule 3): implicated via orthology, IEA based on Icam1 (Rno)
- si:ch73-208g10.1 (si:ch73-208g10.1): implicated via orthology, IEA based on Icam1 (Rno)

Disease: mesenteric vascular occlusion
Obstruction of the flow in the SPLANCHNIC CIRCULATION by ATHEROSCLEROSIS; EMBOLISM; THROMBOSIS; STENOSIS; TRAUMA; and compression or intrinsic pressure from adjacent tumors. Rare causes are drugs, intestinal parasites, and vascular immunoinflammatory diseases such as PERIARTERITIS NODOSA and THROMBOANGIITIS OBLITERANS. (From Juergens et al., Peripheral Vascular Diseases, 5th ed, pp295-6)
Identifier: DOID:13252
Synonyms: mesenteric vascular occlusions
Parent terms: is a peripheral vascular disease; is a intestinal disease; is a Peritoneal Diseases; is a Arterial Occlusive Diseases
